Organism: Homo sapiens
Source: Gene Ontology annotations
Aspect: molecular function
Evidence codes: IEA electronic annotation; ISS sequence or structural similarity

Genes annotated directly (3):
- GRIN3A (glutamate ionotropic receptor NMDA type subunit 3A): contributes to, ISS (part of regulation of synaptic plasticity; part of monoatomic cation transmembrane transport; occurs in neuron; occurs in postsynaptic membrane; has input sodium(1+)) | enables, IEA
- GRIN1 (glutamate ionotropic receptor NMDA type subunit 1): contributes to, ISS (part of regulation of synaptic plasticity; part of monoatomic cation transmembrane transport; occurs in neuron; occurs in postsynaptic membrane; has input sodium(1+)); ISS (part of regulation of synaptic plasticity; part of monoatomic cation transmembrane transport; occurs in neuron; occurs in presynaptic membrane; has input sodium(1+))
- GRIN3B (glutamate ionotropic receptor NMDA type subunit 3B): contributes to, ISS (part of regulation of synaptic plasticity; part of monoatomic cation transmembrane transport; occurs in neuron; occurs in presynaptic membrane; has input sodium(1+))

Genes annotated directly: enables, IEA (4):
GLRA3, GLRA1, GABRE, GLRA2

Further genes annotated to more specific terms (56):
- GABRP (gamma-aminobutyric acid type A receptor subunit pi)
- CHRNA9 (cholinergic receptor nicotinic alpha 9 subunit)
- GABRD (gamma-aminobutyric acid type A receptor subunit delta)
- GRID1 (glutamate ionotropic receptor delta type subunit 1)
- CHRNG (cholinergic receptor nicotinic gamma subunit)
- HTR3A (5-hydroxytryptamine receptor 3A)
- GABRG1 (gamma-aminobutyric acid type A receptor subunit gamma1)
- GABRA2 (gamma-aminobutyric acid type A receptor subunit alpha2)
- GABRR3 (gamma-aminobutyric acid type A receptor subunit rho3)
- GRIA3 (glutamate ionotropic receptor AMPA type subunit 3)
- CHRNE (cholinergic receptor nicotinic epsilon subunit)
- GLRB (glycine receptor beta)
- GABRA3 (gamma-aminobutyric acid type A receptor subunit alpha3)
- GRID2 (glutamate ionotropic receptor delta type subunit 2)
- GRIK2 (glutamate ionotropic receptor kainate type subunit 2)
- CHRFAM7A (CHRNA7 (exons 5-10) and FAM7A (exons A-E) fusion)
- GABRR1 (gamma-aminobutyric acid type A receptor subunit rho1)
- GABRA6 (gamma-aminobutyric acid type A receptor subunit alpha6)
- GRIK4 (glutamate ionotropic receptor kainate type subunit 4)
- HTR3C (5-hydroxytryptamine receptor 3C)
- GRIA4 (glutamate ionotropic receptor AMPA type subunit 4)
- GABRA4 (gamma-aminobutyric acid type A receptor subunit alpha4)
- HTR3D (5-hydroxytryptamine receptor 3D)
- GABRB1 (gamma-aminobutyric acid type A receptor subunit beta1)
- GABRG2 (gamma-aminobutyric acid type A receptor subunit gamma2)
- GABRQ (gamma-aminobutyric acid type A receptor subunit theta)
- CHRNB4 (cholinergic receptor nicotinic beta 4 subunit)
- CHRNA6 (cholinergic receptor nicotinic alpha 6 subunit)
- GABRB2 (gamma-aminobutyric acid type A receptor subunit beta2)
- GRIN2C (glutamate ionotropic receptor NMDA type subunit 2C)
- CHRNA4 (cholinergic receptor nicotinic alpha 4 subunit)
- CHRNA3 (cholinergic receptor nicotinic alpha 3 subunit)
- CHRNA5 (cholinergic receptor nicotinic alpha 5 subunit)
- GRIA2 (glutamate ionotropic receptor AMPA type subunit 2)
- HTR3B (5-hydroxytryptamine receptor 3B)
- GRIN2D (glutamate ionotropic receptor NMDA type subunit 2D)
- GRIK3 (glutamate ionotropic receptor kainate type subunit 3)
- GABRA1 (gamma-aminobutyric acid type A receptor subunit alpha1)
- GABRB3 (gamma-aminobutyric acid type A receptor subunit beta3)
- CHRNA2 (cholinergic receptor nicotinic alpha 2 subunit)
- GRIK1 (glutamate ionotropic receptor kainate type subunit 1)
- CHRNB2 (cholinergic receptor nicotinic beta 2 subunit)
- GABRR2 (gamma-aminobutyric acid type A receptor subunit rho2)
- GRIN2A (glutamate ionotropic receptor NMDA type subunit 2A)
- CHRNB1 (cholinergic receptor nicotinic beta 1 subunit)
- GRIN2B (glutamate ionotropic receptor NMDA type subunit 2B)
- CHRNA10 (cholinergic receptor nicotinic alpha 10 subunit)
- GABRG3 (gamma-aminobutyric acid type A receptor subunit gamma3)
- CHRNA7 (cholinergic receptor nicotinic alpha 7 subunit)
- HTR3E (5-hydroxytryptamine receptor 3E)
- GRIA1 (glutamate ionotropic receptor AMPA type subunit 1)
- GABRA5 (gamma-aminobutyric acid type A receptor subunit alpha5)
- CHRNB3 (cholinergic receptor nicotinic beta 3 subunit)
- CHRNA1 (cholinergic receptor nicotinic alpha 1 subunit)
- CHRND (cholinergic receptor nicotinic delta subunit)
- GRIK5 (glutamate ionotropic receptor kainate type subunit 5)

GO term: transmitter-gated monoatomic ion channel activity
Enables the transmembrane transfer of an ion by a channel that opens when a specific neurotransmitter has been bound by the channel complex or one of its constituent parts.
Identifier: GO:0022824
Parent terms: is a extracellular ligand-gated monoatomic ion channel activity; is a transmitter-gated channel activity
Child terms with annotated genes: glutamate-gated receptor activity (18); serotonin-gated monoatomic cation channel activity (5); GABA-gated chloride ion channel activity (16); glycine-gated chloride ion channel activity (2); glycine-gated cation channel activity (3); transmitter-gated monoatomic ion channel activity involved in regulation of postsynaptic membrane potential (52)
